Organism: Homo sapiens
Source: HGNC gene groups

Members (20):
RNA18SN1, RNA18SN2, RNA18SN3, RNA18SN4, RNA18SN5, RNA28SN1, RNA28SN2, RNA28SN3, RNA28SN4, RNA28SN5, RNA45SN1, RNA45SN2, RNA45SN3, RNA45SN4, RNA45SN5, RNA5-8SN1, RNA5-8SN2, RNA5-8SN3, RNA5-8SN4, RNA5-8SN5

Gene group: Ribosomal 45S rRNA genes outside of clusters
These 45S pre-ribosomal RNA genes, and the 18S, 28S and 5.8S rRNA which may be processed from each 45S rRNA shown below, are found outside of the 13p12, 14p12, 15p12, 21p12 and 22p12 rRNA clusters that are the sites of rRNA transcription in the nucleolus. Therefore it is not certain whether these genes would be transcribed into functional rRNA molecules. To denote this, each gene symbol has the letter 'N' before its numerical identifier.
Identifier: HGNC group 1528
Parent terms: subgroup of Cytoplasmic ribosomal RNAs
